# FOXE1 (forkhead box E1)

Organism: Homo sapiens
Source: ChEA3 tissue library, skin
Content: genes co-expressed with the factor in samples of this tissue

Co-expressed genes (300):
OR2T33, OR2T8, RP4-609E1.2, PHF2, UCP3, RP11-306K13.1, CEACAMP6, FABP5P11, RXFP2, MOSPD3, AC024937.4, AC008280.3, SOAT2, RP11-193F5.4, MSRB1, HEXD, DCAF8L1, RP11-669M2.2, CYP3A7-CYP3A51P, RP11-665C16.8, RP11-445P17.6, RP11-125O5.2, RP3-401D24.1, CD320, ZNF497,
AP000344.4, OR14A2, ESS2, PRELID1P4, DCAF8L2, OR6F1, RP11-321N4.5, CTB-187L3.1, RPL12P25, CTD-2262B20.1, OR6R1P, SBK2, ARIH2P1, MT1CP, SIGLEC22P, CLK3P2, AC092610.12, KIR2DL1, TMEM101, RP11-242D8.2, ALG2, LIPT1, RP11-551L14.7, DUSP10, MAMDC4,
OR14K1, PLCD4, TPGS2, SPOUT1, RP11-337C18.4, RP1-142F18.2, AMH, C1QL4, RP11-402G3.4, EPHA5, NOC4L, MCIDAS, HMGB1P18, PTPRQ, GABRR2, ALDH1A2, CHTF18, OR2T12, NELFE, ZACN, C1QL1, PIGO, RP11-38J22.2, BRINP3, FOXG1,
GEMIN2, CDH24, PRAMENP, RP11-12K11.1, OR2T32P, CTD-2318O12.1, TOE1, PDCD6IPP1, KB-1572G7.4, UBE2Z, NETO2, RBBP8, AKAP8, AJUBA, SEPTIN12, PKMYT1, MYH9, NCAPD2, RP11-9L18.2, CENPW, OVOL3, HHIPL2, NKX6-1, AC079150.2, POC5,
RNF25, AC005522.6, PTPRF, SPEM1, CCDC116, OR2L13, CDK4, NXF3, RECQL4, AC016717.1, LMNB2, NUDC, C14orf93, HCG4P3, SLCO1B1, RP11-56M3.1, BCL2L12, KLC2, ACTN4, ZNF705EP, IGKV1OR-2, SSRP1, PLEKHG4, PLCB4, TROAP,
SMARCE1P5, ALCAM, HYI, SNX18P27, MYG1, HAUS8, FEN1, BMP4, NMNAT2, ADIPOR2, ITGA3, NDOR1, CPSF7, RP11-73B2.6, YJEFN3, FLNB, KRT87P, CASKIN2, ATN1, FAM120A, DPY19L2P5, STAC3, RDM1, FANCG, RP11-481L19.2,
DDX11, DDX54, ODC1, PVR, GANAB, PABPC1, UBN1, LIME1, KIF18B, TSSK5P, PSMD2, ERCC2, TRBV5-8, CDRT15, ATXN2L, NSD2, FLII, RP11-551L14.8, CCDC97, CDRT15L2, RP11-248C1.3, PPIL2, OSMR, AC009963.3, TCF19,
TACC3, RP11-690I21.1, ADARB1, BCAM, PRR22, RP11-174O3.3, XPO5, NKX2-1, HDGF, TBC1D2, MFN2, H1-0, RP11-885L14.1, NACAP8, NANOGP10, RP11-61D1.2, RAP1GAP2, TNIP1, CIZ1, RP4-663N10.2, COX6B1P5, POLD1, TAGLN2, ARSI, CLSTN1,
CHKB-CPT1B, PROZ, IGHVII-28-2, MCM5, AC079922.2, TENM2, BNC1, TSEN54, RP13-685P2.7, KRT18P54, WDR45, ANP32B, DPM3, GSK3A, ACRBP, GTSE1, MROH3P, EIF4G1, CYP2D8P, ZBTB46, LY6K, BAG6, VAC14, AOC2, EDARADD,
RP11-530N7.2, MET, RP11-141C7.5, C21orf140, VAV2, KHSRPP1, AC008171.1, SYVN1, RPA1, MT1P1, SNAPC1, HNRNPUL2, NUP188, CPTP, EFHD2, NUFIP1P1, CCDC150, GNRH2, CCDC85C, ZNF603P, DUXAP8, TCHP, PFN1, ACTN1, GLP2R,
GPR39, HEXIM2, RGP1, RP11-17P16.2, RTEL1, LUZP1, SLX9, EPHA2, PCDHB8, B4GALT1, DIAPH1, TAF15, RP11-174N3.4, RP4-663N10.3, XRCC3, GALNT3, NRDC, INTS10, CFL1, RP11-723O4.3, BRAT1, GLYAT, IQGAP3, PITPNM1, RP11-227D13.2,
CDC20, HCG9P5, CTC-756D1.1, GGT1, AARS1, RAVER1, ZNF653, TCOF1, RP11-170N16.2, ATAD2, C19orf47, SF1, DGKQ, ZNF598, KCNH3, AC013429.4, PTGES3P1, RP11-44F21.4, PRKACA, RP11-159H22.1, CCT6P2, NLRP3P1, GUCA1B, SIAH1P1, RASD2
